Biosynthesis of Lipoxins (LX)
Rattus norvegicus, Reactome, Enrichment Map gene sets

Identifier: R-RNO-2142700.1
Note: members projected from human orthologs

Genes (5):
Ltc4s, Alox12, Hpgd, Alox5ap, Alox5
